GO term: heparin proteoglycan biosynthetic process
Species: Bos taurus
Database: Gene Ontology annotations
Description: The chemical reactions and pathways resulting in the formation of heparin proteoglycans, which consist of a core protein linked to a heparin glycosaminoglycan. The heparin chain is composed of the repeating disaccharide unit beta-(1,4)-N-acetyl-D-glucosamine-alpha-(1,4)-hexuronic acid, the former being either sulfated or deacetylated on its amino group as well as sulfated on one of its hydroxyl groups, and the latter being a mixture of sulfated and nonsulfated D-glucuronic and L-iduronic acids. Heparin is similar to heparan sulfate but it contains more N-sulfate and O-sulfate groups. Heparin chains are covalently linked to serine/threonine residues (O-linked) of the core protein via a tetrasaccharide linker sequence (xylose-galactose-galactose-glucuronate).
Identifier: GO:0030210
Synonyms: heparin anabolism; heparin biosynthesis; heparin formation; heparin synthesis
Parent terms: is a heparin proteoglycan metabolic process; is a protein O-linked glycosylation via xylose
Aspect: biological process
Evidence codes: IDA direct assay; IEA electronic annotation

Genes annotated directly (1):
- GLCE (glucuronic acid epimerase): involved in, IDA PMID:9346972; IEA

Genes annotated directly: involved in, IEA (6):
SLC10A7, NDST3, ANGPT1, NDST1, NDST4, NDST2
